# PMC4631094-main.nxml--RPS6KA2 RPS6KA2

Organism: Homo sapiens
Source: Enrichr library Rummagene kinases
Set type: gene sets mined from supplementary tables of open-access papers
Resource: https://rummagene.com/

Genes (27):
METTL27 RUFY2 SEC14L1 SEC62 SEPTIN7 SKA2 SOX6 SRGAP2 SRRM2 STAM2 SUGCT SULF2 TACC2 TC2N TCF12 THOC2 TMED10 TNS1 TPRG1 TRIM33 UFL1 USP34 UTRN VMP1 VPS13B
VTA1 ZMYND8

Study: PMC4631094
